Cerebellopontine angle arachnoid cyst
Homo sapiens, Human Phenotype Ontology gene annotations

An arachnoid cyst located at the margin of the cerebellum and pons.

Identifier: HP:0012487
Parent terms: is a Posterior fossa cyst; is a Arachnoid cyst

Genes with this phenotype in their diseases (1):
- PUF60 (poly(U) binding splicing factor 60): Intellectual disability-cardiac anomalies-short stature-joint laxity syndrome (ORPHA:508498, occasional)
